Organism: Canis lupus familiaris
Source: Gene Ontology annotations
Aspect: molecular function
Evidence codes: IBA biological aspect of ancestor; IEA electronic annotation

Genes annotated directly (3):
- IL20RB (interleukin 20 receptor subunit beta): enables, IBA; IEA
- IL22RA1 (interleukin 22 receptor subunit alpha 1): enables, IEA
- IL20RA (interleukin 20 receptor subunit alpha): enables, IEA

GO term: interleukin-20 binding
Binding to interleukin-20.
Identifier: GO:0042015
Synonyms: IL-20 binding
Parent terms: is a cytokine binding
